Organism: Homo sapiens
Source: ChIP-Atlas target genes
Method: ChIP-seq peaks within 1 kb of the transcription start site, averaged over public experiments; at most 1,000 genes are listed

Genes ranked by mean peak score (1000):
DRAP1, C11orf68, ATXN7L2, PXK, BAZ2A, ZNF341, KAT6A, TSEN54, CASKIN2, ZNF668, ZNF646, MFSD12, ARMH3, HASPIN, CABLES2, MCOLN1, MAD2L2, CAPNS1, SLC12A5, ADGRA2, TDP1, EFCAB11, SPRING1, RNFT2, ATL2,
FKBP10, P3H4, FGF9, TESC, TNPO1, CLK4, NFAT5, SMYD2, FOXN3, ZNF524, FIZ1, ATR, DDIT4, CTNNA1, TMEM132A, USP12, ST6GALNAC6, LRRC32, CEBPA, MXI1, SLC4A11, TRAF4, PRPF40A, SBK1, SEPTIN2,
HDLBP, ARL6IP6, SPATC1L, RESF1, SERPINH1, FAM167A, PPP1R9B, PCSK5, CDK5RAP3, SMPD2, PPIL6, PSTPIP2, WNT2B, AKR1B1, EIF4A2, CRLF3, THUMPD1, DUSP28, ANKMY1, SLC35B1, SORBS3, ISM1, ZSCAN32, ZNF174, TRABD,
MTRNR2L8, STAT3, CD2BP2, VANGL2, RNF19A, FOXC2, WASHC1, DENND4A, EPHA3, RARA, AMOTL1, MOB3C, DCTN1, NUDT9, PRRC2B, HNRNPA0, WSCD1, MATK, EIF4A1, UGDH, MTRNR2L2, PCCA, EEF1A1, WDR74, MNX1,
EIF5A, ZC3H7B, RANGAP1, MRPS18B, ASPNAT, PARP2, ATF4, ADARB1, SRSF2, RASL10B, ICAM1, TIAM1, LOC150051, NUS1, MFSD11, ACTB, ZBTB4, POLR2A, CHST11, BBC3, RPS19, C12orf57, AP2A2, BHLHE40, HSP90AB1,
PTMA, MAGEF1, MAT2A, DDX5, DENND4B, OAZ1, H3-3B, RPL13A, CXCR3, KCNC1, SYP, H3C15, H3C14, PLAUR, DBN1, FMNL1, POLDIP3, TRA2B, LST1, USH1G, OTOP2, SGPP2, CCDC57, NUCLEOLIN, SKIL,
VWA7, ICAM4, NFYB, SYNCRIP, PABPC1, LOXL1, EXOSC4, C1RL, RANBP9, SLC66A2, SLC38A2, SFPQ, CFL1, PTPA, CRAT, CLIC4, INTS9, HMBOX1, PCF11, SRSF7, DVL3, MRPL34, NPM1, MCL1, PTBP1,
EEF2, SLC1A5, RPL26, TRPM2, ZC3H10, HNRNPH1, MBD3, RPS6KA1, PPIA, XXYLT1, F2RL3, GAPDH, H2BC21, H2AC21, H2AC20, H2AC19, H2AC18, PLEKHB2, HNRNPAB, HNRNPA2B1, H1-4, TPT1, BPI, PFN1, INTS6,
ARHGAP25, RSPO2, EIF4G1, SMIM14, SRSF10, POLE3, C9orf43, MOB4, POLR2J3, SPRY2, SLC39A10, TUBB, JUND, ZNF384, PCBP2, EIF1, SLC3A2, SLC25A3, RPL10A, TMSB4X, RPS20, AMD1, PNN, RPL18A, ENO1,
SAYSD1, H4C15, H4C14, SIRT4, PTPN22, JMJD1C, KLF10, XK, MYO1C, RBMS2, GTF2A1, SRSF3, KDSR, HSPA9, NIBAN3, NR2F2, HNRNPA3, RASSF5, FAM53C, CDC25C, CD34, EIF4G2, TSSC4, CCAR2, FTL,
GALNT16, SRSF6, MFAP2, MYBPH, RANBP17, RPS15A, LARP1, JAM2, CKS2, SMC4, PCMTD1, RPLP0, NUFIP2, H2BC5, RPL23A, CITED2, DHX9, BRD2, MATR3, PDGFB, RPS2, ZBTB37, TAF4, ATXN2L, RCC1,
RPS3, KMT2A, POLG2, CHD9, GPR137, RPLP1, SH2B1, RPL5, RPL21, H2AX, RPL27A, TMEM245, MEPCE, H2AC6, CLK1, TRIM28, YWHAZ, TAF1D, BKGD, ERBIN, C1orf53, STRADA, C19orf48P, SRCAP, LOC730183,
ZSCAN5A, HNRNPF, ANKRD18B, FUS, SERBP1, MSL2, HNRNPU, MAGI1, H1-2, NUCKS1, IPO9, CALM1, PTGES3, HMGB1, TUBA1B, CALM2, CA13, MTHFD2, RPL36, XBP1, SNRNP70, RPL41, KMT5B, HNRNPUL2, RBM14-RBM4,
RBM14, H2BC4, HSPA8, CSNK1A1, FBXO11, ZWILCH, RPL4, RMDN2, CCNL1, RFX1, SCAMP2, TOMM20, H4C11, TKT, AHNAK, UBE2S, CIRBP, UBC, PIK3IP1, RPS12, UBE2D3, UBAP2L, LTAP1, HDGF, COX20,
AP2S1, ZFP36, RCC2, NFE2L2, CDK17, DDX19B, AARS1, SRRM2, WDR43, CALR, GPR4, ZNFX1, MEF2C, LONP1, CATSPERD, GRB2, RPL12, LRSAM1, ARHGAP39, RACK1, PCIF1, RCOR3, CTAGE15, H3-3A, E2F3,
HSP90AA1, DNMT3A, SNX5, EIF5, ANXA2R, FAM131A, RAC1, CTAGE6, DRC8, PSMD2, TYROBP, TIGAR, SCARB1, SUB1, NXF1, ING4, PIK3CA, USP1, ZKSCAN1, GADD45B, RPL8, LUC7L2, MYLIP, DDX21, AGFG2,
STK32C, RPS23, LRRC27, ATP6AP1L, ZFP69B, H3C2, MCUB, CTAGE8, CTAGE4, SF1, LUC7L3, OARD1, NFYA, RPS16, DBR1, RAD23A, ZNF789, POMZP3, AKAP8, C5orf24, RIN1, DNAJC9, SAFB, NBN, KHSRP,
CYP4F11, BRWD1, POMP, GGN, STAT1, RPS3A, HSPA1L, HSPA1A, AZIN1, BCAR3, ZCWPW1, TPM4, RBM26, LAMP1, SETD5, PBLD, HNRNPH3, PRRC2A, CDK9, H2BC18, HNRNPA1, PNRC2, MALT1, STON2, EEF1AKMT4-ECE2,
EEF1AKMT4, ALG3, RPL3, PEX39, SREK1, RPS26, CBX3, SCRIB, ARHGAP35, XPO1, C1QBP, YBX1, WASL, SAFB2, SNAPC5, PPP1R15B, SLC41A1, C6orf62, HNRNPD, CYP1B1, MEF2D, MED26, DUX4, DAP, TECPR2,
CINP, ZBTB38, SHTN1, MDM4, KAZALD1, MAN2C1, POFUT4, SUMF2, HEMK2, ATP2A2, EIF2B5, MGME1, LDHA, NOP58, REEP3, ZNF3, NDFIP2, ESYT1, ALDOA, DNAJB2, CRYBG1, MRPL39, NSMAF, ATP1B3, RPS7,
ARHGEF5, RNF168, IRF2BP2, H3C13, ARF1, SRSF1, WDR26, MARCHF7, PDLIM2, LRPPRC, YWHAG, GOLPH3, RPL10, PPP4R3A, KLF7, EIF3B, SRSF5, RAD21, PYGO2, LOC101928120, TRAM2, ZNRF2, RPLP2, DPY19L4, HSPA5,
EIF2S2, TOMM40, ANP32E, RAI1, FAM133B, SRRT, ANKRD13D, ARHGEF35, ERLIN2, ELF1, TRIB1, PRDX1, CA2, ZNF160, RPS15, SSBP2, SCNM1, LYSMD1, IPPK, PAK1, PLSCR1, SENP6, MBNL1, SUMO2, EIF3A,
OTX1, TTC9C, SPG21, PDCD6, NARF, HEXB, RMI1, HNRNPK, CRYL1, RPS5, ZNF639, DYNLL1, RPS21, SMN2, SMN1, LCE3A, RNPS1, TAF9, RAD17, AK6, CNBP, TFDP2, PDE8B, CAPRIN1, PPP1R11,
KMT2E, POLR2J2, RPL37, ARHGEF18, ZNF207, DMTF1, NACA, HIPK3, JUNB, MKS1, NFYC, ETF1, CYCS, TES, DDX39A, WDR27, C6orf120, ATP11B, RPS27A, CLHC1, ACTR2, SEC62, CTAGE9, TOB1, DCP1B,
CLTC, H3C1, SPEN, RPS8, H4C12, RPL39, SRSF11, SLC25A6, RNF149, IBA57, RABEP1, ACTR3, MARCHF6, SLC12A2, PKDCC, DAZAP1, KDM3B, SOD2, TTC28, GAGE2C, GAGE2B, GAGE2A, LTN1, RAB5A, EFHB,
H4C1, TCF21, RNF7, GABPA, CHODL, ATP5PF, CSKMT, C11orf98, DIDO1, ARF6, MAZ, RGPD2, DVL2, RGPD1, PCBP1, GCN1, HNRNPC, GTF2IRD2B, TMEM68, TGS1, RPL18, PHC3, KDM3A, PLA2G15, LSM8,
TLK2, SLTM, EIF2D, RASSF2, RPL32, GNB1, DDX59, HMGB2, ANKRD40, RBBP6, ARHGAP4, SKP1, POLB, TAGLN2, ZNF225, SPHK2, VPS33A, VCP, PHC2, MYADM, H2BC12, H2AC12, PIBF1, DIS3, PPP1R35,
HEXIM1, ZNF787, GABPB1, BTG1, SUPV3L1, ELK4, ZNF584, SS18L1, PSMA7, BRD4, UBA52, CEP63, ANAPC13, TMEM183A, NAA60, WTAP, ZC3H4, EIF4H, BTF3, SRSF9, CREBZF, SARAF, COX18, CANX, PRR7,
MORF4L2, GART, DNAJA1, ARGLU1, APTX, CBX5, SNRPB, PPP2CA, POM121C, NUP153, HGC6.3, ANO1, PSMG1, SLC1A4, SDHAF2, CPSF7, UBE2L3, RPL7A, PARL, MED22, EXOSC6, DCUN1D1, ARL6IP1, TMEM41A, XRN1,
HNRNPUL1, HERPUD1, ATP5F1B, PHF23, H2BC11, H2AC11, P4HB, MPP2, CPQ, ANP32B, RCOR1, COMMD1, CCT4, NBPF12, DDX3X, SLC25A36, SELENOH, PSTK, ZNF217, PRCC, HSP90B1, YEATS2, TFRC, RPL17-C18orf32, RPL17,
PPP1CC, PHF19, RPL13, MORC3, ZNF34, MYNN, PPP2R5A, ZBTB25, ZBTB1, BAZ1B, TUBA1C, DBNDD1, VPS52, SLC39A9, RPS18, ERH, CAPZB, PHIP, JPT1, UPF1, PLOD2, H2BC15, H2AC15, PRDM10, LAPTM5,
PRKAG1, MRTO4, EMC1, PUM2, USP22, PPRC1, RPS6, ING5, GPN3, FAM216A, NKIRAS1, CLEC10A, METTL25B, ISG20L2, EHD1, WRAP53, ETV5, YAF2, SCAF11, BCLAF1, ADPGK, SDCBP, ARHGEF2, N4BP2, KPNA2,
PCOLCE2, TOB2, ZMAT3, SMG5, CSRNP2, ZNF706, PA2G4, USPL1, DDX17, TRIM13, TTI2, RBMX, UBE2M, PDP1, MCM7, AP4M1, RPSA, STARD7, PPP5D1P, CALM3, AP2M1, HECTD1, RHEB, ZBTB2, RASA2,
TCP1, FOXN2, EXT1, CLPTM1, RPL15, RWDD2B, CCT5, SLC7A5, HSPA4, RASL11A, MOSPD2, FANCB, P3H3, LGR6, ADNP, RPS29, PTK2, KDM4A, SEC14L1, DNAJB14, PDIA4, MTA2, PABPC4, FXR1, VEZF1,
CLNS1A, IREB2, SEPTIN9, MAST4, LY6E, PDCD2, RPL38, MGAT4B, P4HA1, LOC100289561, SP3, TATDN1, RBAK-RBAKDN, RBAK, NDUFB9, HSPA1B, GLUL, ZC3H6, RGL2, LCOR, FNDC3A, CCDC171, SCAMP3, UPF3A, DUSP6,
USP25, NEURL2, CTSA, TMBIM4, CNNM3, ZNF124, DSTYK, RNPEP, SIRT1, GNB4, ATAD2, ZNF398, RPL14, PAXBP1, TAF1B, PPP1CB, CTNNB1, CCDC88A, ZDHHC12, SEC61A1, YTHDF3, PGAM1, ZNF408, TSPAN12, ILF3,
ARHGAP1, RBM33, CDKN1B, TTC9, PPP3R1, UBR5, LYSMD3, XPOT, CR1, AGAP3, STRN4, PLCXD1, FKRP, ACTL6A, BIN1, AURKAIP1, UBE2G1, G3BP1, FNDC3B, CAP1, DNAJC19, SLC7A1, DNAJB1, PRPF19, CEP170,
TRIM27, DYNLT2, LOC730098, ERMARD, TRMT2A, TP53, RANBP1, NSFL1C, ATP1B1, XRCC5, WDR81, YWHAE, UBE2B, ATPSCKMT, WDR4, SRA1, NAB1, CYC1, ZNF800, WDR86, CHRNB4, CCZ1B, TPM3, TNPO2, ETV6,
DIPK2A, PNP, PCCB, BZW1, KRTAP5-9, COPB2, RSRP1, PAIP1, SLC30A5, ENOSF1, CUEDC1, NIPBL, POLD4, PSPC1, MRPL18, CHAMP1, SMARCD2, RALGDS, EIF3CL, EIF3C, TXNL4A, SUPT3H, ARPC2, EDC4, UBE2D2,
ST6GALNAC5, C19orf12, CPSF6, PTGIS, ACYP2, ZFAND2A, UQCRFS1, AKIRIN2, ADGRD1, STYXL1, RAD23B, ATP1A1, ACADVL, PHF12, CDKL3, CDC42, TCERG1, SLC25A32, DCAF13, ASF1A, GPX1, CCDC97, TRIM24, RMND1, DCPH1

Factor: DOT1L (DOT1 like histone lysine methyltransferase)
